BIOCARTA_ATM_PATHWAY
Mus musculus, MSigDB 2026.2.Mm, BioCarta pathways

ATM Signaling Pathway. The ataxia telangiectasia-mutated gene (ATM) encodes a protein kinase that acts as a tumor suppressor. ATM activation by ionizing radiation damage to DNA stimulates DNA repair and blocks progression through the cell cycle. Mutation of the ATM gene causes the disease ataxia telangiectasia which which involves an inherited predisposition to some cancers. To play this role ATM interacts with a broad network of proteins, including checkpoint factors (chk1, chk2), tumor suppressors (p53 and BRCA), DNA repair factors (RAD50, RAD51, GADD45), and other signaling molecules (c-Abl and NF-kB). In addition to regulating DNA repair and the cell cycle, ATM can also trigger apoptosis in radiation treated cells.

Members (19):
- Abl1 (Abl proto-oncogene 1, non-receptor tyrosine kinase)
- Brca1 (breast cancer 1, early onset)
- Cdkn1a (cyclin dependent kinase inhibitor 1A)
- Chek1 (checkpoint kinase 1)
- Chek2 (checkpoint kinase 2)
- Gadd45a (growth arrest and DNA-damage-inducible 45 alpha)
- Jun (Jun proto-oncogene, AP-1 transcription factor subunit)
- Mapk8 (mitogen-activated protein kinase 8)
- Mdm2 (MDM2 proto-oncogene)
- Mre11a (MRE11A homolog A, double strand break repair nuclease)
- Nbn (nibrin)
- Nfkb1 (nuclear factor of kappa light polypeptide gene enhancer in B cells 1, p105)
- Nfkbia (nuclear factor of kappa light polypeptide gene enhancer in B cells inhibitor, alpha)
- Rad50 (RAD50 double strand break repair protein)
- Rad51 (RAD51 recombinase)
- Rela (Rela proto-oncogene, NFKB subunit)
- Rpa1 (replication protein A1)
- Trp53 (transformation related protein 53)
- Trp73 (transformation related protein 73)
